# dUDP biosynthetic process

Organism: Aspergillus nidulans FGSC A4
Source: Gene Ontology annotations
Aspect: biological process
Evidence codes: IBA biological aspect of ancestor

The chemical reactions and pathways resulting in the formation of dUDP, deoxyuridine diphosphate (2'-deoxy-5'-uridylyl phosphate).

Genes annotated directly (1):
- ANIA_08213 (bifunctional thymidylate/uridylate kinase): involved in, IBA

Identifier: GO:0006227
Synonyms: dUDP anabolism; dUDP biosynthesis; dUDP formation; dUDP synthesis
Parent terms: is a deoxyribonucleoside diphosphate biosynthetic process; is a pyrimidine deoxyribonucleoside diphosphate biosynthetic process; is a pyrimidine deoxyribonucleotide biosynthetic process; is a dUDP metabolic process
